# HP_ABNORMALITY_OF_THE_ANUS

Organism: Homo sapiens
Source: MSigDB 2026.2.Hs, Human Phenotype Ontology

Abnormality of the anus. Abnormality of the anal canal. [https://orcid.org/0000-0002-0736-9199]

Members (241):
SALL4, PQBP1, LARGE1, COMT, UFD1, C2CD3, SALL1, PRKCZ, FGFR2, FOXC1, ARVCF, CTNND1, BCOR, UBE2T, CEP120, CAPN15, DISP1, MAD2L2, CDH11, MYCN, EMC1, VPS35L, CHRM3, GLI2, KDM2B,
ROR2, RRAS2, DYNC2I2, DACT1, SHH, NXN, IKZF3, TWIST1, FANCB, SCAF4, UBR1, PORCN, CRIPTO, FKRP, ISL1, DEF6, FKTN, STIL, ADAM17, MEOX1, IL10RB, TNRC6B, RMRP, B3GLCT, COL7A1,
CDH1, MAX, PIGO, LONP1, RNU12, DKC1, DYNC2H1, TBX4, FANCE, USP9X, SMO, SEC61A1, ATP2A2, PAN2, NIPBL, ELANE, RIPK1, GPC3, HSPG2, FANCG, AMER1, KCNAB2, PKP1, PGAP3, SETBP1,
MMP1, TOP2B, FEM1B, NAA10, RBSN, UBE4B, CDK8, FRAS1, WNT3, PIGN, ACADVL, DVL3, BRCA2, DDX6, HPS6, SYK, ZIC2, ESCO2, COX7B, SKI, AR, FAT4, LUZP1, NBN, FOXH1,
PIGL, RAB34, IL10RA, RFWD3, GP1BB, FREM1, FANCL, RIPK4, GAS1, EBF3, BRCA1, FANCI, PTDSS1, NFIX, AMOTL1, IFT80, FANCD2, RERE, UPB1, FAAP100, RAD51C, NDUFB11, CASZ1, KYNU, ITGAV,
MNX1, ALDH3A2, TWIST2, TCTN3, FUZ, TGIF1, FANCC, ERCC4, HOXD13, RREB1, FREM2, HCCS, POR, TGFB1, GLI3, DDB1, CD3G, ROBO1, MED16, JMJD1C, TBXT, PPP2R3C, NCF2, KMT2C, THOC6,
DDX3X, INTU, FERMT1, PIGY, EHMT1, PTCH1, RAD51, PIGW, BRIP1, RFX6, VANGL1, SPINT2, DPYS, FANCM, ABL1, CHD7, FGF8, POMT1, EPCAM, GDF3, GDF6, MAMLD1, CCNQ, SIX3, MMP23B,
DCHS1, CD96, SUZ12, KIF7, MED12, PIGV, DPYSL5, CACHD1, DOCK8, DHRS3, LRRC8C, SPEN, WBP4, ZIC3, CACNA1C, GABRD, FLI1, NCF4, RSPO2, NODAL, PITX2, PALB2, CDC45, SEC24C, KMT2D,
FANCA, TP63, MKKS, SNRPB, SLX4, HES7, RECQL4, PGAP2, CDON, FOXF1, HSPA9, TBX3, WDR35, PRDM16, DYNC2I1, WASHC5, EXTL3, TBC1D23, TBX1, PDPN, HIRA, ELF4, WNT7A, ATN1, GRIP1,
KDM6A, FANCF, MID1, CYBC1, MKS1, SLC25A24, LRPPRC, KAT6B, CCDC22, G6PC3, XRCC2, POMT2, MAB21L1, CHD4, SIN3A, DLL1

Exact source: HP:0004378
